REM2 (Homo sapiens): relations recorded in MSigDB transcription factor motif sets

REM2 has its expression controlled by ESRRA; HMGA1; HNF1A; LEF1; LMO2; MAZ; NF1; OR5I1; POU2F1; RFX1; RUNX1; STAT3; TCF3; ZEB1.